# ETS1 (ETS proto-oncogene 1, transcription factor) (part 1 of 11)

Organism: Homo sapiens
Source: GTRD 20.06
Method: at least one ChIP-seq meta-cluster of the factor in the promoter, -1000 to +100 bp from the transcription start site

Bound genes (28360):
5S_rRNA, 7SK, A1BG, A1BG-AS1, A2M, A2M-AS1, A2ML1, A3GALT2, A4GALT, A4GNT, AAAS, AACS, AADACL3, AADACP1, AADAT, AAGAB, AAK1, AAMDC, AAMP, AANAT, AAR2, AARD, AARS1, AARS2, AARSD1,
AASDH, AASDHPPT, AASS, AATBC, AATF, ABALON, ABAT, ABCA1, ABCA10, ABCA11P, ABCA13, ABCA15P, ABCA17P, ABCA2, ABCA3, ABCA4, ABCA5, ABCA7, ABCA8, ABCB1, ABCB10, ABCB4, ABCB6, ABCB7, ABCB8,
ABCB9, ABCC1, ABCC10, ABCC11, ABCC12, ABCC13, ABCC2, ABCC3, ABCC4, ABCC5, ABCC5-AS1, ABCC8, ABCC9, ABCD1, ABCD2, ABCD3, ABCD4, ABCE1, ABCF1, ABCF2, ABCF2P2, ABCF3, ABCG1, ABCG2, ABCG4,
ABCG5, ABCG8, ABHD1, ABHD10, ABHD11, ABHD12, ABHD12B, ABHD13, ABHD14A, ABHD14A-ACY1, ABHD14B, ABHD15, ABHD16A, ABHD16B, ABHD17A, ABHD17B, ABHD17C, ABHD18, ABHD2, ABHD3, ABHD4, ABHD5, ABHD6, ABHD8, ABI1,
ABI2, ABI3, ABI3BP, ABITRAM, ABL1, ABL2, ABLIM1, ABLIM2, ABLIM3, ABR, ABRACL, ABRAXAS1, ABRAXAS1P1, ABRAXAS2, ABT1, ABTB1, ABTB2, ABTB3, AC000067.1, AC000068.2, AC000068.3, AC000403.1, AC001226.1, AC002094.2, AC002094.4,
AC002128.1, AC002310.2, AC002310.4, AC002368.1, AC002456.1, AC002470.1, AC002480.2, AC002480.4, AC002511.1, AC002550.1, AC002551.1, AC002553.1, AC002563.1, AC003043.1, AC003087.1, AC003092.1, AC003101.2, AC003102.1, AC003685.1, AC003965.2, AC003982.1, AC003986.1, AC003986.3, AC003988.1, AC003991.1,
AC004069.1, AC004080.1, AC004080.4, AC004148.1, AC004156.1, AC004160.1, AC004217.1, AC004223.2, AC004232.1, AC004233.1, AC004233.2, AC004233.3, AC004241.4, AC004253.1, AC004257.1, AC004263.1, AC004461.2, AC004466.1, AC004466.2, AC004466.3, AC004471.1, AC004477.2, AC004494.1, AC004522.3, AC004528.1,
AC004551.1, AC004584.1, AC004584.3, AC004594.1, AC004637.1, AC004691.1, AC004771.2, AC004771.3, AC004771.4, AC004801.3, AC004803.1, AC004817.2, AC004817.3, AC004825.2, AC004828.1, AC004830.2, AC004832.4, AC004832.5, AC004839.2, AC004854.2, AC004870.4, AC004888.1, AC004895.1, AC004908.2, AC004920.1,
AC005005.3, AC005013.1, AC005034.5, AC005041.3, AC005042.2, AC005046.1, AC005104.1, AC005162.2, AC005180.1, AC005180.2, AC005224.1, AC005225.2, AC005229.4, AC005253.1, AC005256.1, AC005261.3, AC005262.2, AC005277.1, AC005280.1, AC005288.1, AC005304.3, AC005324.5, AC005329.2, AC005332.1, AC005332.4,
AC005332.6, AC005339.1, AC005342.1, AC005342.2, AC005355.1, AC005381.1, AC005387.2, AC005394.1, AC005479.2, AC005486.1, AC005519.1, AC005520.3, AC005520.5, AC005523.1, AC005537.1, AC005540.1, AC005546.1, AC005549.1, AC005580.1, AC005586.2, AC005597.1, AC005606.2, AC005609.2, AC005609.5, AC005614.1,
AC005616.1, AC005618.1, AC005625.1, AC005632.3, AC005695.3, AC005696.1, AC005703.4, AC005726.3, AC005730.3, AC005736.2, AC005740.4, AC005746.1, AC005753.1, AC005757.1, AC005759.1, AC005779.1, AC005779.2, AC005785.1, AC005786.2, AC005789.1, AC005828.3, AC005828.4, AC005837.4, AC005840.2, AC005841.1,
AC005845.1, AC005863.1, AC005899.1, AC005899.6, AC005906.2, AC005912.2, AC005920.1, AC005920.4, AC005972.1, AC005972.3, AC005993.1, AC006026.3, AC006027.1, AC006033.2, AC006058.3, AC006111.1, AC006111.2, AC006115.1, AC006116.10, AC006116.7, AC006116.9, AC006157.1, AC006159.1, AC006206.1, AC006213.2,
AC006238.1, AC006299.1, AC006357.1, AC006435.3, AC006441.1, AC006441.3, AC006441.4, AC006449.2, AC006449.6, AC006450.1, AC006450.2, AC006482.1, AC006483.2, AC006504.7, AC006511.4, AC006538.1, AC006547.2, AC006581.1, AC006946.2, AC006947.1, AC006960.3, AC006974.1, AC006974.2, AC007014.1, AC007029.1,
AC007036.3, AC007100.1, AC007114.2, AC007193.2, AC007216.3, AC007223.1, AC007250.1, AC007272.1, AC007283.1, AC007292.2, AC007292.3, AC007308.1, AC007326.2, AC007333.1, AC007336.2, AC007342.1, AC007342.5, AC007375.3, AC007384.1, AC007389.5, AC007405.2, AC007405.3, AC007448.3, AC007491.1, AC007493.2,
AC007513.1, AC007527.1, AC007540.1, AC007563.1, AC007563.2, AC007566.1, AC007570.1, AC007601.2, AC007603.1, AC007608.2, AC007619.1, AC007620.3, AC007637.1, AC007638.1, AC007656.2, AC007663.3, AC007663.4, AC007686.2, AC007686.3, AC007687.1, AC007688.3, AC007731.3, AC007786.3, AC007787.1, AC007823.1,
AC007834.1, AC007878.1, AC007879.2, AC007879.3, AC007879.4, AC007881.3, AC007922.1, AC007923.4, AC007950.2, AC007993.2, AC007996.1, AC007998.4, AC008035.1, AC008050.1, AC008056.1, AC008060.2, AC008060.4, AC008063.2, AC008083.2, AC008083.3, AC008115.1, AC008115.3, AC008121.2, AC008121.3, AC008147.1,
AC008277.1, AC008280.3, AC008395.1, AC008403.3, AC008406.3, AC008429.3, AC008438.2, AC008440.3, AC008443.3, AC008443.4, AC008494.2, AC008494.3, AC008525.2, AC008543.3, AC008543.5, AC008569.1, AC008569.2, AC008572.1, AC008592.2, AC008608.2, AC008622.2, AC008635.1, AC008641.1, AC008655.2, AC008663.1,
AC008667.1, AC008667.3, AC008667.4, AC008676.1, AC008686.1, AC008687.3, AC008731.1, AC008734.1, AC008734.2, AC008735.1, AC008735.2, AC008736.2, AC008737.3, AC008738.1, AC008738.2, AC008738.6, AC008741.1, AC008750.5, AC008753.2, AC008761.1, AC008761.2, AC008763.1, AC008764.2, AC008764.3, AC008764.6,
AC008764.7, AC008799.2, AC008808.1, AC008808.2, AC008840.1, AC008870.1, AC008870.3, AC008875.1, AC008878.3, AC008894.1, AC008897.2, AC008906.1, AC008914.1, AC008957.2, AC008982.2, AC008991.1, AC009032.1, AC009041.1, AC009053.2, AC009054.2, AC009061.1, AC009063.1, AC009063.3, AC009065.1, AC009065.3,
AC009065.6, AC009086.2, AC009088.1, AC009088.2, AC009093.2, AC009093.4, AC009093.6, AC009097.3, AC009097.4, AC009102.1, AC009108.2, AC009118.1, AC009118.2, AC009120.2, AC009120.5, AC009126.1, AC009127.1, AC009133.2, AC009133.4, AC009137.2, AC009154.1, AC009154.2, AC009159.2, AC009163.7, AC009229.1,
AC009237.15, AC009269.5, AC009292.2, AC009303.3, AC009309.1, AC009403.2, AC009486.1, AC009487.1, AC009487.3, AC009495.3, AC009509.4, AC009511.1, AC009511.2, AC009560.1, AC009570.1, AC009630.2, AC009630.3, AC009656.1, AC009686.1, AC009720.1, AC009754.1, AC009779.5, AC009803.3, AC009806.1, AC009812.1,
AC009831.1, AC009948.2, AC009950.1, AC009955.2, AC009961.1, AC010082.1, AC010163.1, AC010163.2, AC010198.1, AC010201.1, AC010205.1, AC010207.1, AC010223.1, AC010266.1, AC010271.2, AC010307.3, AC010319.3, AC010320.1, AC010325.2, AC010326.3, AC010327.5, AC010333.3, AC010335.1, AC010336.1, AC010336.2,
AC010336.3, AC010401.1, AC010422.2, AC010451.2, AC010463.3, AC010487.3, AC010504.1, AC010530.1, AC010542.2, AC010542.4, AC010547.2, AC010551.1, AC010595.1, AC010632.1, AC010654.1, AC010729.2, AC010735.2, AC010737.1, AC010745.3, AC010745.4, AC010761.1, AC010761.2, AC010761.3, AC010761.4, AC010761.5,
AC010761.6, AC010768.4, AC010776.3, AC010834.3, AC010883.1, AC010894.3, AC010913.1, AC010969.1, AC010969.2, AC010976.1, AC010980.1, AC010982.1, AC010983.1, AC010997.2, AC010997.3, AC010997.5, AC011257.1, AC011330.2, AC011337.1, AC011374.1, AC011442.1, AC011445.1, AC011445.2, AC011450.1, AC011455.1,
AC011465.1, AC011466.1, AC011466.3, AC011468.3, AC011468.5, AC011472.3, AC011473.1, AC011473.2, AC011473.3, AC011474.2, AC011479.3, AC011481.1, AC011484.1, AC011491.3, AC011495.3, AC011497.1, AC011498.1, AC011498.6, AC011500.3, AC011510.1, AC011511.3, AC011518.1, AC011591.1, AC011601.1, AC011611.2,
AC011676.1, AC011700.1, AC011726.3, AC011731.1, AC011747.2, AC011773.2, AC011815.1, AC011815.2, AC011816.2, AC011840.3, AC011939.2, AC011990.1, AC012038.2, AC012065.1, AC012065.3, AC012073.1, AC012150.1, AC012150.2, AC012157.2, AC012181.1, AC012181.2, AC012184.1, AC012213.2, AC012213.4, AC012306.2,
AC012313.5, AC012313.7, AC012313.9, AC012317.1, AC012339.1, AC012358.3, AC012363.2, AC012366.1, AC012368.1, AC012370.1, AC012456.1, AC012456.2, AC012464.3, AC012485.1, AC012485.2, AC012501.2, AC012506.2, AC012507.3, AC012508.1, AC012508.2, AC012531.1, AC012560.1, AC012564.1, AC012574.1, AC012615.1,
AC012615.2, AC012615.4, AC012615.5, AC012645.4, AC012676.1, AC012676.3, AC012676.4, AC013356.2, AC013356.3, AC013394.1, AC013403.2, AC013436.1, AC013451.2, AC013480.1, AC013546.1, AC013565.3, AC013652.2, AC013726.1, AC013731.1, AC015688.6, AC015712.1, AC015712.7, AC015722.1, AC015726.2, AC015795.1,
AC015802.3, AC015802.4, AC015802.5, AC015813.1, AC015813.4, AC015819.1, AC015819.2, AC015845.2, AC015849.2, AC015849.3, AC015853.2, AC015871.4, AC015878.2, AC015911.2, AC015912.1, AC015912.3, AC015917.2, AC015936.2, AC015961.1, AC015967.1, AC015987.1, AC016027.1, AC016027.3, AC016168.1, AC016257.1,
AC016382.1, AC016396.2, AC016405.1, AC016405.2, AC016526.4, AC016590.3, AC016687.2, AC016700.3, AC016722.1, AC016737.2, AC016738.1, AC016773.1, AC016813.1, AC016831.1, AC016876.3, AC016877.3, AC016907.2, AC016957.2, AC016999.1, AC017002.1, AC017006.1, AC017048.3, AC017083.1, AC017100.1, AC017104.1,
AC017104.3, AC017116.1, AC018358.1, AC018450.1, AC018450.2, AC018521.2, AC018521.3, AC018521.4, AC018521.7, AC018529.1, AC018552.2, AC018553.1, AC018553.2, AC018648.1, AC018653.1, AC018653.3, AC018690.1, AC018695.2, AC018695.4, AC018695.6, AC018716.1, AC018730.1, AC018761.1, AC018761.2, AC018761.3,
AC018766.1, AC018767.3, AC018809.1, AC018866.1, AC018904.2, AC018926.2, AC018926.3, AC019131.1, AC019197.1, AC019209.3, AC019254.1, AC019254.2, AC019257.2, AC019294.3, AC019349.1, AC020551.1, AC020611.2, AC020612.3, AC020656.2, AC020658.3, AC020658.5, AC020659.2, AC020661.4, AC020663.2, AC020663.3,
AC020743.2, AC020765.2, AC020891.1, AC020891.3, AC020900.1, AC020905.1, AC020910.2, AC020910.5, AC020913.2, AC020917.2, AC020922.4, AC020978.1, AC020978.4, AC020978.6, AC021016.3, AC021146.12, AC021188.1, AC021242.3, AC021422.1, AC021491.1, AC021534.1, AC021549.1, AC021594.1, AC021594.2, AC021733.2,
AC021755.3, AC022007.1, AC022034.4, AC022098.2, AC022098.4, AC022113.1, AC022144.1, AC022146.2, AC022150.2, AC022154.1, AC022167.2, AC022182.1, AC022182.2, AC022201.1, AC022201.2, AC022211.1, AC022306.3, AC022364.1, AC022392.1, AC022400.2, AC022447.3, AC022509.3, AC022509.4, AC022511.1, AC022558.1,
AC022558.2, AC022558.3, AC022596.2, AC022613.2, AC022706.1, AC022726.1, AC022762.2, AC022784.3, AC022784.6, AC022893.1, AC022903.1, AC022915.3, AC022916.1, AC022929.2, AC022960.2, AC023051.1, AC023115.1, AC023128.1, AC023137.1, AC023194.3, AC023302.1, AC023310.4, AC023347.1, AC023389.1, AC023449.2,
AC023469.1, AC023509.3, AC023511.1, AC023790.2, AC023794.6, AC023906.2, AC023906.3, AC023983.1, AC023983.2, AC024075.2, AC024267.6, AC024361.3, AC024559.1, AC024560.3, AC024575.1, AC024581.1, AC024610.2, AC024614.4, AC024651.2, AC024681.2, AC024884.2, AC024909.1, AC024933.1, AC025031.3, AC025031.4,
AC025048.1, AC025162.2, AC025165.4, AC025165.5, AC025183.3, AC025187.1, AC025257.1, AC025259.1, AC025262.1, AC025271.3, AC025271.4, AC025283.2, AC025287.2, AC025287.3, AC025370.1, AC025423.1, AC025437.1, AC025437.4, AC025442.1, AC025465.1, AC025521.1, AC025539.1, AC025575.1, AC025576.1, AC025580.3,
AC025754.1, AC025766.1, AC025822.2, AC025857.2, AC026124.1, AC026124.2, AC026191.1, AC026202.1, AC026202.2, AC026202.3, AC026316.2, AC026316.3, AC026333.4, AC026355.2, AC026355.3, AC026401.1, AC026401.2, AC026458.2, AC026461.3, AC026469.1, AC026471.1, AC026471.3, AC026471.4, AC026471.5, AC026495.1,
AC026620.1, AC026688.2, AC026691.1, AC026726.1, AC026740.1, AC026770.1, AC026785.3, AC026787.1, AC026803.2, AC026950.2, AC026979.3, AC026992.1, AC027031.1, AC027031.2, AC027045.2, AC027277.2, AC027288.1, AC027307.1, AC027307.3, AC027373.1, AC027449.1, AC027451.1, AC027544.2, AC027575.2, AC027601.3,
AC027601.4, AC027644.3, AC027682.4, AC027682.5, AC027682.6, AC027702.1, AC027763.2, AC027796.1, AC027801.1, AC027801.3, AC027801.4, AC034102.3, AC034102.4, AC034102.6, AC034102.7, AC034114.2, AC034154.1, AC034198.2, AC034223.1, AC034229.1, AC034236.3, AC034238.2, AC034245.1, AC036222.1, AC037459.3,
AC040174.2, AC040914.1, AC040934.1, AC040977.1, AC044802.2, AC044839.2, AC044849.1, AC048341.2, AC048344.4, AC051619.6, AC051619.7, AC051619.8, AC051649.1, AC053503.5, AC055764.2, AC055811.3, AC060234.3, AC060766.4, AC060766.6, AC061975.1, AC062015.1, AC062032.1, AC063943.1, AC063962.1, AC063976.1,
AC063977.6, AC064801.1, AC064802.1, AC064805.1, AC064807.3, AC064836.2, AC064836.3, AC066613.1, AC067750.1, AC067751.1, AC067817.1, AC067817.2, AC067852.3, AC067930.1, AC067945.2, AC067956.1, AC067960.1, AC068014.1, AC068025.1, AC068189.1, AC068196.1, AC068205.1, AC068205.2, AC068234.3, AC068295.1,
AC068308.1, AC068385.1, AC068389.1, AC068389.2, AC068418.1, AC068473.5, AC068580.1, AC068643.1, AC068672.1, AC068675.1, AC068722.2, AC068724.1, AC068726.1, AC068790.3, AC068790.6, AC068790.7, AC068790.9, AC068831.6, AC068987.2, AC069120.1, AC069148.1, AC069185.1, AC069209.1, AC069213.1, AC069234.1,
AC069257.1, AC069503.1, AC073046.1, AC073050.1, AC073263.2, AC073283.2, AC073288.1, AC073288.2, AC073314.1, AC073316.1, AC073333.1, AC073343.2, AC073389.1, AC073429.1, AC073508.3, AC073575.1, AC073575.2, AC073610.2, AC073641.1, AC073655.1, AC073655.2, AC073657.1, AC073842.1, AC073842.2, AC073864.1,
AC073896.4, AC073957.1, AC074011.1, AC074032.1, AC074044.1, AC074050.2, AC074050.4, AC074099.1, AC074135.1, AC074194.1, AC074212.1, AC074237.1, AC074286.1, AC074327.1, AC074344.2, AC074389.3, AC078778.1, AC078795.1, AC078795.2, AC078802.1, AC078828.1, AC078842.1, AC078846.1, AC078850.2, AC078852.2,
AC078880.4, AC078883.2, AC078909.1, AC078929.1, AC079031.1, AC079070.1, AC079171.1, AC079174.1, AC079210.1, AC079298.1, AC079305.1, AC079305.3, AC079313.2, AC079336.1, AC079354.2, AC079384.1, AC079447.1, AC079610.1, AC079684.1, AC079760.1, AC079790.1, AC079834.2, AC079942.1, AC079949.1, AC079949.2,
AC079988.1, AC080013.5, AC080038.2, AC080075.1, AC080078.1, AC080129.1, AC080188.1, AC083801.2, AC083836.1, AC083843.2, AC083880.1, AC083900.1, AC084018.1, AC084018.2, AC084024.1, AC084024.3, AC084030.1, AC084036.1, AC084082.1, AC084125.1, AC084125.3, AC084125.4, AC084211.1, AC084291.1, AC084346.1,
AC084756.1, AC084781.1, AC084781.2, AC084809.1, AC084819.1, AC084824.3, AC084824.5, AC084864.1, AC084871.1, AC084876.1, AC087045.2, AC087164.1, AC087190.1, AC087190.2, AC087222.1, AC087239.1, AC087241.4, AC087257.1, AC087276.2, AC087277.2, AC087280.2, AC087289.2, AC087289.5, AC087292.1, AC087362.1,
AC087362.2, AC087388.1, AC087392.3, AC087392.5, AC087393.2, AC087500.2, AC087501.2, AC087501.3, AC087501.4, AC087521.1, AC087521.3, AC087620.1, AC087623.1, AC087623.2, AC087623.3, AC087627.1, AC087664.1, AC087742.1, AC087749.2, AC087752.3, AC087752.4, AC087854.1, AC087893.2, AC089999.1, AC090023.2,
AC090115.1, AC090193.1, AC090206.1, AC090213.1, AC090229.1, AC090340.1, AC090360.1, AC090409.1, AC090409.2, AC090503.2, AC090527.3, AC090559.2, AC090587.2, AC090607.5, AC090617.1, AC090617.2, AC090630.1, AC090679.2, AC090692.1, AC090753.1, AC090791.1, AC090826.2, AC090844.2, AC090912.1, AC090922.1,
AC090948.1, AC090948.2, AC090952.2, AC090970.1, AC090970.2, AC090983.1, AC091045.1, AC091053.1, AC091062.1, AC091096.1, AC091133.1, AC091133.3, AC091151.1, AC091179.1, AC091180.3, AC091212.1, AC091271.1, AC091564.2, AC091564.3, AC091564.5, AC091564.6, AC091588.1, AC091588.2, AC091614.1, AC091730.1,
AC091814.1, AC091820.2, AC091849.2, AC091891.1, AC091965.1, AC092067.1, AC092068.1, AC092069.1, AC092112.1, AC092117.1, AC092118.2, AC092119.3, AC092120.1, AC092132.1, AC092134.1, AC092139.1, AC092142.2, AC092143.2, AC092162.2, AC092171.4, AC092265.1, AC092279.1, AC092295.1, AC092338.1, AC092376.2,
AC092431.1, AC092435.1, AC092436.3, AC092440.1, AC092468.1, AC092490.2, AC092535.4, AC092542.1, AC092574.2, AC092608.1, AC092611.2, AC092634.4, AC092673.1, AC092675.1, AC092675.2, AC092687.1, AC092687.2, AC092718.5, AC092720.1, AC092747.1, AC092807.1, AC092807.3, AC092811.1, AC092849.2, AC092916.1,
AC092920.1, AC092941.2, AC092944.1, AC092966.1, AC093010.2, AC093010.3, AC093152.1, AC093159.1, AC093248.1, AC093249.2, AC093297.1, AC093484.2, AC093484.4, AC093503.1, AC093503.2, AC093512.1, AC093523.1, AC093585.1, AC093591.2, AC093620.1, AC093627.3, AC093702.1, AC093732.1, AC093732.2, AC093788.1,
AC093799.1, AC093904.1, AC093904.4, AC093915.1, AC095057.2, AC095057.3, AC096536.2, AC096577.1, AC096649.1, AC096669.1, AC096677.2, AC096734.1, AC096745.2, AC096920.1, AC096992.2, AC096996.2, AC097065.2, AC097358.2, AC097372.1, AC097372.2, AC097532.2, AC097639.1, AC097641.2, AC097713.1, AC097724.1,
AC098614.1, AC098820.3, AC098828.2, AC098850.2, AC098868.1, AC098934.4, AC099063.1, AC099066.1, AC099313.1, AC099314.1, AC099343.2, AC099508.1, AC099524.1, AC099541.1, AC099676.1, AC099681.2, AC099681.3, AC099684.3, AC099786.1, AC099786.3, AC099811.1, AC099811.5, AC100774.1, AC100778.1, AC100778.2,
AC100778.3, AC100788.1, AC100791.1, AC100791.2, AC100793.2, AC100801.1, AC100803.3, AC100821.2, AC100830.2, AC100830.3, AC100835.1, AC100843.1, AC100861.2, AC102945.1, AC103563.2, AC103564.1, AC103591.3, AC103691.2, AC103702.1, AC103724.3, AC103739.2, AC103740.2, AC103858.2, AC103876.1, AC103925.1,
AC103952.1, AC104036.1, AC104113.1, AC104123.1, AC104184.1, AC104187.1, AC104389.5, AC104411.1, AC104461.1, AC104472.1, AC104506.1, AC104521.1, AC104532.2, AC104534.1, AC104564.2, AC104564.3, AC104564.4, AC104564.5, AC104640.1, AC104662.2, AC104695.4, AC104758.2, AC104758.4, AC104777.1, AC104794.2,
AC104794.3, AC104823.1, AC104961.1, AC104982.2, AC104984.1, AC104984.2, AC104984.3, AC104985.1, AC105020.5, AC105020.6, AC105094.2, AC105105.1, AC105137.2, AC105150.1, AC105177.1, AC105206.1, AC105227.1, AC105265.4, AC105345.1, AC105389.1, AC105390.1, AC105393.2, AC105935.1, AC106028.2, AC106028.3,
AC106028.5, AC106037.3, AC106706.1, AC106732.1, AC106739.1, AC106745.1, AC106782.5, AC106785.2, AC106789.1, AC106791.2, AC106795.2, AC106795.3, AC106820.3, AC106871.1, AC106874.1, AC106875.2, AC106900.1, AC107021.2, AC107072.1, AC107294.1, AC107294.3, AC107373.2, AC107375.1, AC107884.2, AC107926.1,
AC107973.1, AC108002.1, AC108058.1, AC108097.1, AC108134.2, AC108134.3, AC108136.1, AC108142.1, AC108449.1, AC108467.1, AC108482.1, AC108488.1, AC108673.2, AC108676.1, AC108681.1, AC108751.4, AC108752.1, AC109309.1, AC109322.1, AC109347.2, AC109460.1, AC109471.1, AC109492.1, AC109495.1, AC109597.2,
AC110011.1, AC110048.2, AC110058.1, AC110285.4, AC110285.5, AC110285.6, AC110760.1, AC110769.1, AC110769.2, AC111149.1, AC111149.2, AC111170.1, AC111170.2, AC111182.1, AC111194.1, AC112220.2, AC112236.2, AC112242.1, AC112503.1, AC112693.3, AC112721.2, AC112907.1, AC112907.3, AC113189.1, AC113189.3,
AC113192.1, AC113194.1, AC113346.1, AC113361.1, AC113391.1, AC113391.2, AC113398.2, AC113615.1, AC114271.1, AC114341.1, AC114401.1, AC114488.3, AC114489.1, AC114546.2, AC114550.2, AC114730.1, AC114741.1, AC114776.1, AC114812.2, AC114814.1, AC114956.1, AC114956.3, AC115618.1, AC115622.1, AC115989.1,
AC116021.1, AC116025.2, AC116036.2, AC116312.1, AC116337.3, AC116351.2, AC116366.1, AC116616.1, AC117383.1, AC117386.1, AC117386.2, AC117394.2, AC117462.1, AC117490.2, AC117498.1, AC118553.1, AC118754.2, AC118755.2, AC118758.3, AC119396.1, AC119427.1, AC119800.1, AC120024.1, AC120042.1, AC120114.2,
AC120498.9, AC121333.1, AC121338.1, AC121338.2, AC121757.1, AC121761.2, AC123595.1, AC123595.2, AC123786.1, AC123905.1, AC123912.1, AC124045.1, AC124067.1, AC124067.2, AC124067.4, AC124276.1, AC124283.1, AC124312.3, AC124798.1, AC124861.1, AC124944.1, AC125257.1, AC125494.1, AC125603.1, AC125603.3,
AC125611.3, AC125613.1, AC125807.2, AC126696.1, AC126763.1, AC126768.1, AC126768.2, AC126773.3, AC126773.6, AC127002.2, AC127024.2, AC127024.5, AC127029.2, AC127459.1, AC127496.3, AC127496.5, AC127521.1, AC127522.1, AC127540.1, AC128687.2, AC128707.1, AC128709.1, AC128709.3, AC129492.2, AC129507.3,
AC129510.2, AC130324.2, AC130343.2, AC130371.1, AC130456.4, AC130456.5, AC130710.1, AC131009.3, AC131157.1, AC131159.1, AC131159.2, AC131210.1, AC131212.1, AC131235.3, AC131238.1, AC131254.2, AC131274.1, AC131391.1, AC131971.1, AC132803.1, AC132872.1, AC132872.2, AC132872.3, AC133540.1, AC133550.2,
AC133550.3, AC133552.5, AC133919.1, AC133919.2, AC134043.2, AC134312.1, AC134349.1, AC134407.1, AC134682.1, AC134772.1, AC135012.1, AC135012.2, AC135048.3, AC135050.4, AC135050.5, AC135166.1, AC135178.4, AC135457.1, AC135782.2, AC135782.3, AC136285.2, AC136475.3, AC136475.4, AC136475.5, AC136475.7,
AC136489.1, AC136628.4, AC137579.1, AC137579.2, AC137590.2, AC137630.3, AC137735.1, AC137834.2, AC137936.1, AC138028.4, AC138207.1, AC138207.4, AC138466.1, AC138512.1, AC138811.1, AC138932.2, AC138932.5, AC138956.2, AC139149.1, AC139493.2, AC139530.1, AC139530.3, AC139768.1, AC140725.1, AC141002.1,
AC142472.1, AC144450.1, AC144833.1, AC144836.1, AC145124.1, AC145207.2, AC145207.6, AC145207.7, AC145285.2, AC145285.3, AC145285.6, AC145423.3, AC145625.1, AC147067.1, AC147651.3, AC148477.2, AC211433.2, AC211476.2, AC231533.1, AC232271.1, AC233266.2, AC233280.1, AC233976.1, AC233992.1, AC233992.3,
AC234772.2, AC234778.2, AC239799.1, AC239800.2, AC239868.3, AC242426.2, AC242426.3, AC242988.1, AC243547.2, AC243571.2, AC243585.1, AC243585.2, AC243654.1, AC243773.1, AC243829.1, AC243829.2, AC243830.2, AC243960.1, AC243960.3, AC243965.2, AC244093.3, AC244100.2, AC244250.1, AC244453.2, AC244517.9,
AC245014.1, AC245014.3, AC245041.2, AC245052.1, AC245060.6, AC245128.3, AC245140.1, AC245140.2, AC245187.2, AC245884.8, AC246785.3, AC246787.2, AC247036.1, AC254629.1, AC254633.1, ACAA1, ACAA2, ACACA, ACACB, ACAD10, ACAD11, ACAD8, ACAD9, ACADL, ACADM,
ACADS, ACADSB, ACADVL, ACAP1, ACAP2, ACAP3, ACAT1, ACAT2, ACBD3, ACBD4, ACBD5, ACBD7, ACCS, ACD, ACE, ACE2, ACER2, ACER3, ACHE, ACIN1, ACKR1, ACKR2, ACKR3, ACKR5, ACLY,
ACO1, ACO2, ACOT1, ACOT11, ACOT13, ACOT2, ACOT4, ACOT6, ACOT7, ACOT8, ACOT9, ACOX1, ACOX2, ACOX3, ACOXL, ACOXL-AS1, ACP1, ACP2, ACP3, ACP4, ACP5, ACP6, ACP7, ACRBP, ACSBG1,
ACSBG2, ACSF2, ACSF3, ACSL1, ACSL3, ACSL4, ACSL5, ACSL6, ACSL6-AS1, ACSM1, ACSM2A, ACSM2B, ACSM3, ACSS1, ACSS2, ACSS3, ACTA1, ACTA2, ACTA2-AS1, ACTB, ACTBP12, ACTE1P, ACTG1, ACTG1P14, ACTG1P25,
ACTG2, ACTL6A, ACTL6B, ACTL7A, ACTL8, ACTMAP, ACTN1, ACTN1-DT, ACTN2, ACTN3, ACTN4, ACTR10, ACTR1A, ACTR1B, ACTR2, ACTR3, ACTR3-AS1, ACTR3B, ACTR3C, ACTR5, ACTR6, ACTR8, ACTRT2, ACTRT3, ACVR1,
ACVR1B, ACVR1C, ACVR2A, ACVR2B, ACVR2B-AS1, ACVRL1, ACY1, ACY3, ACYP1, ACYP2, AD000671.3, AD001527.1, ADA, ADA2, ADAD1, ADAD2, ADAD2-AS1, ADAM10, ADAM11, ADAM12, ADAM15, ADAM17, ADAM18, ADAM19, ADAM22,
ADAM23, ADAM28, ADAM30, ADAM32, ADAM33, ADAM5, ADAM6, ADAM8, ADAM9, ADAMTS1, ADAMTS10, ADAMTS12, ADAMTS13, ADAMTS14, ADAMTS15, ADAMTS17, ADAMTS18, ADAMTS19, ADAMTS2, ADAMTS20, ADAMTS3, ADAMTS4, ADAMTS5, ADAMTS6, ADAMTS7,
ADAMTS7P1, ADAMTS7P4, ADAMTS8, ADAMTS9, ADAMTS9-AS1, ADAMTS9-AS2, ADAMTSL1, ADAMTSL2, ADAMTSL3, ADAMTSL4, ADAMTSL4-AS2, ADAMTSL5, ADAP1, ADAP2, ADAR, ADARB1, ADARB2, ADARB2-AS1, ADAT1, ADAT2, ADAT3, ADCK1, ADCK2, ADCK5, ADCY1,
ADCY3, ADCY4, ADCY5, ADCY6, ADCY6-DT, ADCY7, ADCY9, ADCYAP1, ADCYAP1R1, ADD1, ADD2, ADD3, ADD3-AS1, ADGRA1, ADGRA2, ADGRA3, ADGRA3P1, ADGRB2, ADGRB3, ADGRD1, ADGRD2, ADGRE1, ADGRE2, ADGRE3, ADGRE5,
ADGRF1, ADGRF3, ADGRF5, ADGRG1, ADGRG2, ADGRG3, ADGRG4, ADGRG5, ADGRG6, ADGRG7, ADGRL1, ADGRL1-AS1, ADGRL2, ADGRL3, ADGRL4, ADGRV1, ADH4, ADH5, ADHFE1, ADI1, ADIG, ADIPOR1, ADIPOR2, ADIRF, ADISSP,
ADK, ADM, ADM2, ADM5, ADNP, ADNP-AS1, ADNP2, ADO, ADORA1, ADORA2A, ADORA2A-AS1, ADORA2B, ADORA3, ADPGK, ADPGK-AS1, ADPRH, ADPRHL1, ADPRM, ADPRS, ADRA1A, ADRA1B, ADRA1D, ADRA2B, ADRA2C, ADRB1,
ADRM1, ADSL, ADSS1, ADSS2, ADTRP, AEBP1, AEBP2, AEN, AF015720.1, AF038458.2, AF064858.3, AF064860.2, AF107885.2, AF111167.1, AF111169.2, AF111169.3, AF124730.1, AF127936.1, AF129075.2, AF129408.1, AF131215.6, AF131216.4, AF186192.3, AF213884.3, AF230666.2,
AF235103.1, AF241728.1, AF279873.3, AFAP1, AFAP1-AS1, AFAP1L1, AFAP1L2, AFDN, AFF1, AFF3, AFF4, AFF4-DT, AFG1L, AFG2A, AFG2B, AFG3L1P, AFG3L2, AFMID, AFP, AFTPH, AGA, AGAP1, AGAP1-IT1, AGAP2, AGAP2-AS1,
AGAP3, AGBL1, AGBL2, AGBL3, AGBL5, AGBL5-AS1, AGER, AGFG1, AGFG2, AGGF1, AGGF1P6, AGGF1P7, AGGF1P8, AGK, AGK-DT, AGL, AGMAT, AGMO, AGO1, AGO2, AGO3, AGO4, AGPAT1, AGPAT2, AGPAT3,
AGPAT4, AGPAT5, AGPS, AGPS-DT, AGR2, AGRN, AGRP, AGT, AGTPBP1, AGTR1, AGTRAP, AGXT, AHCTF1, AHCY, AHCYL1, AHCYL2, AHDC1, AHI1, AHI1-DT, AHNAK, AHNAK2, AHR, AHRR, AHSA1, AHSA2P,
AHSG, AHSP, AIDA, AIDAP2, AIF1, AIF1L, AIFM1, AIFM2, AIFM3, AIG1, AIG1P1, AIM2, AIMP1, AIMP2, AIP, AIRE, AIRIM, AIRN, AJ003147.1, AJ003147.2, AJ009632.1, AJ009632.2, AJAP1, AJM1, AJUBA,
AK1, AK2, AK3, AK3P3, AK4, AK4P5, AK5, AK6, AK6P2, AK7, AK8, AK9, AKAIN1, AKAP1, AKAP1-DT, AKAP10, AKAP11, AKAP12, AKAP13, AKAP17A, AKAP19, AKAP2, AKAP3, AKAP5, AKAP6,
AKAP7, AKAP8, AKAP8L, AKAP9, AKIP1, AKIRIN1, AKIRIN2, AKNA, AKNAD1, AKR1A1, AKR1B1, AKR1B10, AKR1B15, AKR1C2, AKR1C3, AKR1D1, AKR1E2, AKR7A2, AKR7A3, AKR7L, AKT1, AKT1S1, AKT2, AKT3, AKTIP,
AL008635.1, AL008636.1, AL008638.1, AL008638.4, AL008638.5, AL008718.2, AL008721.2, AL009181.1, AL020994.1, AL020996.1, AL020996.3, AL020997.2, AL021026.1, AL021153.1, AL021408.1, AL021578.1, AL021707.8, AL021878.2, AL022157.1, AL022311.1, AL022313.2, AL022313.3, AL022313.4, AL022315.1, AL022318.1,
AL022322.1, AL022323.3, AL022328.1, AL022724.2, AL023803.3, AL023806.1, AL023881.1, AL024474.2, AL031008.1, AL031056.1, AL031118.1, AL031123.2, AL031186.1, AL031275.1, AL031428.1, AL031432.3, AL031587.2, AL031587.3, AL031587.4, AL031600.2, AL031665.2, AL031670.1, AL031687.1, AL031705.1, AL031710.2,
AL031722.1, AL031733.2, AL031772.1, AL031775.1, AL031775.2, AL031848.1, AL031848.2, AL031985.3, AL033381.1, AL033381.2, AL033384.1, AL033384.2, AL033528.2, AL034374.1, AL034428.1, AL034546.1, AL034548.1, AL034550.1, AL035045.1, AL035404.2, AL035420.1, AL035420.3, AL035427.1, AL035458.2, AL035658.1,
AL035691.1, AL035701.1, AL049536.1, AL049539.1, AL049552.1, AL049569.1, AL049597.2, AL049612.1, AL049629.1, AL049646.1, AL049651.2, AL049748.1, AL049775.2, AL049775.3, AL049780.1, AL049780.2, AL049794.2, AL049796.1, AL049812.2, AL049833.1, AL049840.3, AL049840.4, AL049840.5, AL049840.6, AL049870.3
